ZNF417 (zinc finger protein 417)
Homo sapiens, ChEA3 tissue library, lymphatic

Content: genes co-expressed with the factor in samples of this tissue

Co-expressed genes (300):
LRIG2, ZNF525, ZNF765, ZNF519, RBM12B, GANC, LCOR, GPATCH2L, ZC3H6, TTBK2, MAPKAPK5, ZNF891, DUOX1, INO80D, DMAC2L, LINC01347, TAF1, CROCCP3, GTF2IP12, ZNF701, IPO5P1, KIAA2012, SLC35A3, HLA-L, FBXW8,
ZNF529, ZNF813, RP11-10O17.1, SMG1, RP11-1277A3.2, USP49, RP11-345P4.6, RIC1, LRRC37A17P, LIMD1, TULP4, ZNF28, RP11-252A24.2, MLYCD, TPTEP1, ZNF383, ZNF605, ZNF773, KIF27, RP11-1023L17.1, CHRNB2, WHAMMP3, L3MBTL1, TMF1, CECR7,
HMBOX1, AKAP13, ZNF286B, IL9RP3, SMG1P1, ZNF141, ZNF845, DET1, ZNF785, IGFL4, STK4, AMZ1, TRMT44, SCN3A, ZNF780B, ZNF551, STXBP4, PIGL, COG8, ZKSCAN2, RPL23AP64, VDAC1P8, DUSP19, NBPF12, AP000347.2,
BIRC6, FDPSP7, TAC4, CLUHP3, TRIM56, TIMM23B, LCORL, ARHGEF38, ZNF778, MTERF1, CREB1, SLC71A3P, ZNF493, SCAND2P, TMEM260, DNASE1, CDK12, PARG, ZNF468, SMG1P7, NKAPP1, RP1-283E3.4, RP11-504P24.3, TRIM17, GTF2IP7,
HNRNPU, SLC9A7, SPDYE5, IKZF3, LRRC37B, TAB3, PUS7L, BCLAF3, LRRC37A, STX6, LRRC8B, PGM5P2, SMG1P6, ZNF154, LASP1NB, FAM168A, SPDYE6, NBPF11, NOS2P3, ZNF550, ARHGAP11B, FBXO24, CFAP70, ZNF717, POLR1HASP,
LONP2, ZNF345, IYD, ZNF761, MED28, TET3, BRI3BP, KDM4A, JRK, TMEM161B, THAP9, ZNF549, CCDC200, ZNF43, GUSBP1, ZNF137P, KCNJ13, ZRANB1, EIF2AK3, NUMA1, MFSD11, EDRF1, LRRC37A3, SLCO5A1, ZNF596,
SPDYE1, CCDC32, GUSBP2, ATOSA, ACOT11, WDR70, ZFP41, RGP1, AC008132.13, SMG1P2, RP11-646I6.3, DPY19L2P2, ZNF814, KCNQ1, ANKRD36C, PDPK1, WRN, RP11-146B14.1, RP11-177B4.1, GTF2IP20, RP11-58E21.1, TTC34, ARK2N, RP11-274B21.2, CHST12,
ZC3H12B, PARGP1, ZNF805, TTN, CSNK1G1, TANGO6, RALGPS1, DLEU1, THUMPD3, METTL6, ERCC4, IQCC, RP11-100G15.12, TIRAP, ZNF839, AC005154.7, LINC00680, ALG14, BMS1P1, SDHAP1, DNAL1, AC093642.5, DIS3L, PCDHGA1, NCBP3,
ZNF623, SUGT1P2, BANP, ZNF780A, PDXDC2P, RP5-1021I20.4, BRD3OS, ZNF710, PDPR, PPFIA1, CCDC180, SPDYE15, RP11-124L9.2, ZFP90, NBPF20, SLC25A51, CASP8AP2, AL365273.1, KANSL1L, SUZ12P1, ZBTB32, CTD-3105H18.18, IQCH, ZNF431, PPP1R9B,
PSPC1, ZNF264, CCDC150P1, TCTN2, ZNF470, RELT, ZNF708, GLB1L3, RBM15, CICP16, GAN, HERC2P4, PDPK2P, BPIFB9P, ZNF510, RP11-574K11.31, RCAN3, VPS53, ZNF829, RAD50, GNRHR, ACYP2, CTD-2554C21.2, ZNF718, RBBP4P2,
TPTE2P5, GCC2, ANKRD36, LRCH3, GTF2I, RP11-113D6.10, FER1L5, RP11-894J14.5, ZNF518A, SUGT1, AC213203.1, CWF19L1, COCH, ZMYM4, PHLPP2, MCPH1, TBC1D26, RP11-274B21.13, LRRC37BP1, RRN3P3, R3HDM2, DYRK2, LRRC37A4P, ULK4, ANKRD20A5P,
RP11-353N4.5, ZFAT, TEX21P, RP11-458D21.5, RP11-106M3.2, BMS1P4, RP11-295P9.13, SPOPL, SHISA6, CCDC148, RP4-614O4.11, METTL15, ERCC6L2, DNM1P46, INCA1, TAOK1, RPL18P10, CTD-2116N17.1, ODAD1, SON, PEX1, CROCCP2, C2orf92, ERVW-1, AF011889.5
